Transcription factor: ARNT (aryl hydrocarbon receptor nuclear translocator) (part 6 of 7)
Species: Homo sapiens
Database: UniBind robust binding sites
Method: ChIP-seq peaks with a well-placed motif match, within 1000 bases of a transcription start site; from most of the collection's experiments

Genes with a site, most supported first, continued:
KALRN, UMPS, ENSG00000288713, ITGB5, SLC12A8, SNX4, FAM86JP, LINC02614, AC092903.2, ALG1L1P, SLC41A3, SLC41A3-AS1, LOC105374088, KLF15, CHST13, TXNRD3, NUP210P1, CHCHD6, PLXNA1, ENSG00000289641, ENSG00000290035, MIR6825, MCM2, ABTB1, MGLL,
SEC61A1, RNU6-823P, EEFSEC, RUVBL1, GATA2, ENSG00000244300, ENSG00000239405, RPN1, RAB7A, ACAD9, ACAD9-DT, CFAP92, EFCC1, RAB43, ISY1, ISY1-RAB43, ENSG00000288996, CNBP, LOC105374101, COPG1, HMCES, AC137695.3, H1-10, ENSG00000206417, EFCAB12,
MBD4, IFT122, PLXND1, TMCC1, TMCC1-DT, AC097105.1, NUDT16L2P, NUDT16-DT, NUDT16, BCL2L12P1, ACP3, DNAJC13, NPHP3, NPHP3-AS1, NPHP3-ACAD11, ENSG00000249820, CDV3, TOPBP1, ENSG00000291042, ENSG00000242337, SRPRB, AC080128.2, RAB6B, SLCO2A1, RYK,
ENSG00000214289, AMOTL2, ANAPC13, CEP63, ENSG00000288700, KY, EPHB1, PPP2R3A, MSL2, PCCB, STAG1-DT, NCK1, NCK1-DT, SOX14, CLDN18, DZIP1L, ARMC8, NME9, MRAS, ESYT3, ENSG00000280399, CEP70, FAIM, RPL23AP40, PIK3CB,
COPB2, COPB2-DT, RBP1, NMNAT3, AC110716.1, TRMT112P5, AC108727.2, PXYLP1, ENSG00000249540, ZBTB38, ENSG00000288585, RASA2, LRRC78P, RNF7, ENSG00000285558, GRK7, ATP1B3, RNU6-509P, TFDP2, GK5, XRN1, ATR, PLS1, TRPC1, AC072028.1,
PCOLCE2, ENSG00000241592, SLC9A9, PLSCR4, PLSCR2, ENSG00000279320, PLSCR1, ENSG00000243620, LINC02032, AC092958.4, AGTR1, HLTF, HLTF-AS1, HPS3, EEF1A1P45, COMMD2, RNF13, ENSG00000241143, ENSG00000289086, SERP1, EIF2A, SELENOT, ERICH6, ERICH6-AS1, SIAH2,
ENSG00000289005, CLRN1, ENSG00000239265, MED12L, P2RY1, RAP2B, AC117394.2, DHX36, ENSG00000239443, PLCH1, AC104472.1, SLC33A1, ENSG00000284952, LOC105374174, GMPS, KCNAB1, SSR3, TIPARP, LINC00886, LEKR1, LINC02029, CCNL1, AC092944.1, VEPH1, SLC66A1LP,
RN7SKP46, SHOX2, RSRC1, ENSG00000277143, MLF1, MLF1-DT, GFM1, RARRES1, LOC100287290, MFSD1, AC080013.5, IQCJ-SCHIP1, IL12A, IL12A-AS1, C3orf80, IFT80, SMC4, ARL14, PPM1L, ENSG00000260572, B3GALNT1, SPTSSB, LINC02067, AC112770.1, AC128685.1,
ZBBX, PDCD10, AC026353.1, GOLIM4, AC069243.1, ENSG00000206120, MECOM, AC007849.1, TERC, Telomerase-vert, MYNN, LRRC34, LRRIQ4, SEC62, FHL1P1, GPR160, RNU4-38P, PHC3, PRKCI, AC073288.1, AC073288.2, MIR6828, SLC7A14-AS1, ENSG00000213174, AC026316.2,
RPL22L1, EIF5A2, SLC2A2, TNIK, LOC102724479, ENSG00000279673, PLD1, ENSG00000235943, TNFSF10, LINC02068, NCEH1, AC108667.2, MMACHCP1, NLGN1, NLGN1-AS1, MIR4789, LINC01209, LINC00501, RN7SKP52, LINC00578, LINC02015, LINC01014, ENSG00000275163, KCNMB2, ZMAT3,
PIK3CA-DT, PIK3CA, ZNF639, GNB4, RPL29P34, ACTL6A, USP13, PEX5L, LOC124900551, CCDC39-AS1, CCDC39, FLYWCH1P1, ENSG00000145075, LINC03184, DNAJC19, SOX2-OT, AC068308.1, AC125613.1, ENSG00000276690, SOX2, ENSG00000289435, RN7SL703P, AC084211.1, RPL7L1P8, ATP11B,
ENSG00000240063, MCF2L2, KLHL6, KLHL24, YEATS2, MAP6D1, PARL, RPSAP31, ENSG00000283765, ABCC5, HTR3D, AC131235.3, EIF2B5, ENSG00000272721, DVL3, AP2M1, ABCF3, MIR1224, ECE2, EIF4G1, FAM131A, CLCN2, POLR2H, THPO, CHRD,
LINC02054, EPHB3, MAGEF1, LOC107986163, ENSG00000288576, VPS8, C3orf70, MAP3K13, TMEM41A, TMEM41A-DT, LIPH, SENP2, TRA2B, ETV5, DGKG, ENSG00000234548, LINC02052, DNAJB11, TBCCD1, ENSG00000283149, FETUB, KNG1, ENSG00000197099, RNU6-1105P, GPS2P2,
EIF4A2, AC112907.3, RFC4, MCF2L2P1, ENSG00000289971, ENSG00000233565, ST6GAL1, RPL39L, MASP1, LOC101929130, SST, BCL6-AS1, ENSG00000290021, ENSG00000289331, TPRG1, ENSG00000234076, CLDN1, IL1RAP, GMNC, OSTN-AS1, ENSG00000237653, FGF12-AS1, FGF12, FGF12-AS2, MB21D2,
PLAAT1, ATP13A4, ENSG00000225473, LINC02028, LOC102724877, ENSG00000232874, ENSG00000225742, LINC02048, ATP13A3, ENSG00000233058, ENSG00000231770, LSG1, FAM43A, AC106706.1, LINC01968, LINC01972, XXYLT1-AS1, LOC124909475, ENSG00000229325, ACAP2, RNU6ATAC24P, PPP1R2, AC069213.1, APOD, TNK2,
ENSG00000224614, RNU2-11P, ENSG00000260261, ENSG00000290762, LINC00885, ENSG00000289219, ENSG00000237418, DYNLT2B, TM4SF19-AS1, ENSG00000272741, TM4SF19, ENSG00000273331, ZDHHC1P1, UBXN7, UBXN7-AS1, RNF168, NAA50P2, AC092933.2, NRROS, ENSG00000288990, ENSG00000290054, RNU6-646P, PIGX, CEP19, PAK2,
SENP5, ENSG00000289446, NCBP2, NCBP2AS2, PIGZ, ENSG00000233487, DLG1, DLG1-AS1, RUBCN, FYTTD1, LRCH3, RPL35A, RNU6-621P, ZNF732, ZNF141, ENSG00000251535, AC079140.6, ZNF721, ABCA11P, PIGG, TMEM271, ATP5ME, MYL5, SLC49A3, AC139887.4,
PCGF3-AS1, ENSG00000289983, CPLX1, TMEM175, GAK, DGKQ, IDUA, FGFRL1, ENSG00000215367, ENSG00000273179, MAEA, UVSSA, AC147067.1, SLBP, TACC3, TMEM129, FGFR3, LETM1, NSD2, NELFA, NICOL1, ASPNAT, POLN, HAUS3, ENSG00000290263,
MXD4, ZFYVE28, CFAP99, RNF4, ENSG00000290180, FAM193A, TNIP2, SH3BP2, ADD1, SLC75A1, NOP14, GRK4, RGS12, DOK7, LRPAP1, ENSG00000250986, ADRA2C, FAM86EP, ENSG00000253917, ENSG00000284727, ENSG00000290888, NSG1, STX18, STX18-AS1, MSX1,
STK32B, LINC01587, EVC2, WFS1, PPP2R2C, MRFAP1, ENSG00000284847, MRFAP1L2, LINC02482, LINC02481, MRFAP1L1, BLOC1S4, ENSG00000287331, KIAA0232, TBC1D14, AC097382.3, TADA2B, CFAP184-OT1, SORCS2, MIR95, AC097381.3, ABLIM2, ENSG00000290015, SH3TC1, HTRA3,
ACOX3, TRMT44, GPR78, ENSG00000258507, HMX1, FAM86MP, AC105916.1, SLC2A9, WDR1, RNA5SP155, ENSG00000289865, ENSG00000250613, ZNF518B, ENSG00000287154, HS3ST1, ENSG00000287778, RAB28, NKX3-2, BOD1L1, MIR5091, ENSG00000250634, CPEB2, CPEB2-DT, FBXL5, FGFBP1,
FGFBP2, QDPR, LAP3, MED28, MED28-DT, FAM184B, LCORL, ENSG00000248238, ENSG00000248515, PACRGL, ADGRA3, PPARGC1A, ENSG00000289201, DHX15, ATP5MGP3, LINC02473, SOD3, CCDC149, LGI2, SEPSECS, PI4K2B, ENSG00000281501, ANAPC4, STIM2, STIM2-AS1,
MESTP3, ENSG00000288940, MTCYBP43, ARAP2, ARAP2-AS1, ENSG00000261761, PGCKA1, RELL1, PGM2, TBC1D1, KLF3, ENSG00000231160, RNA5SP158, FAM114A1, MIR574, TMEM156, WDR19, ENSG00000249207, RFC1, LIAS, RPL9, UGDH, UGDH-AS1, SMIM14, SMIM14-DT,
UBE2K, N4BP2, ENSG00000205794, RHOH, LINC02265, CHRNA9, RBM47, ENSG00000287182, ENSG00000289761, APBB2, UCHL1, UCHL1-DT, LIMCH1, LINC00682, ENSG00000249887, TMEM33, ENSG00000249771, SLC30A9, BEND4, AC111198.1, ENSG00000250863, LINC02475, GUF1, GABRA2, ENSG00000249330,
GABRB1, COMMD8, LOC107986277, ATP10D, ENSG00000286294, NFXL1, NIPAL1, CNGA1, TEC, FRYL, CWH43, DCUN1D4, SGCB, USP46, USP46-DT, SNORA26, DANCR, LOC107986281, MIR4449, AC104066.4, ERVMER34-1, RASL11B, SCFD2, FIP1L1, ENSG00000282278,
LNX1, LNX1-AS2, CHIC2, ENSG00000287534, KIT, SRD5A3, ENSG00000288695, CLOCK, NMU, EXOC1, EXOC1-AS1, CEP135, CRACD, AASDH, ENSG00000269921, ENSG00000283156, ENSG00000290817, SRP72, ENSG00000289393, HOPX, REST, NOA1, POLR2B, EXOC5P1, LOC105377261,
CENPC, ENSG00000249735, UTP3, GRSF1, DCK, ADAMTS3, COX18, ANKRD17, ANKRD17-DT, AFM, RASSF6, CXCL8, CXCL2, ENSG00000289241, MTHFD2L, AC093677.2, EPGN, AREG, PARM1, AC110760.1, AC096759.1, RCHY1, THAP6, G3BP2, USO1,
NAAA, NUP54, ENSG00000286074, SCARB2, FAM47E, CCDC158, SOWAHB, SEPTIN11, ENSG00000289586, CCNI, ENSG00000289496, CXCL13, CNOT6L, ENSG00000289379, ENSG00000239793, BMP2K, BMP2K-DT, PAQR3, ENSG00000249307, ANTXR2, PRDM8, PRDM8-AS1, RASGEF1B, ENSG00000284516, HNRNPDL,
ENOPH1, SCD5, SEC31A, THAP9, THAP9-AS1, LIN54, ENSG00000250677, LOC391674, AC114781.2, COQ2, HPSE, HELQ, MRPS18C, GPAT3, AC104063.1, CDS1, WDFY3, WDFY3-AS2, MAPK10, PTPN13, C4orf36, AFF1, KLHL8, HSD17B11, PKD2,
ENSG00000289034, AC131944.1, ABCG2, PPM1K-DT, PPM1K, HERC6, HERC5, PYURF, PIGY, PIGY-DT, TIGD2, CCSER1, GRID2, ENSG00000248511, ATOH1, SMARCAD1, SMARCAD1-DT, BMPR1B, UNC5C, ENSG00000271474, ENSG00000289532, RAP1GDS1, ENSG00000214559, TSPAN5, ENSG00000260641,
EIF4E, AC019131.1, ENSG00000251437, METAP1, ADH5, LOC100507053, DAPP1, LAMTOR3, H2AZ1, ENSG00000245322, PPP3CA, PPP3CA-DT, SLC39A8, NFKB1, AF213884.3, MANBA, UBE2D3, ENSG00000246560, CISD2, SLC9B1, SLC9B2, CENPE, CXXC4-AS1, CXXC4, AC004053.1,
PPA2, ARHGEF38, ENSG00000250522, GSTCD, INTS12, NPNT, TBCK, AIMP1, PAPSS1, SGMS2, CYP2U1, CYP2U1-AS1, HADH, LEF1, LEF1-AS1, RPL34, RPL34-DT, OSTC, ETNPPL, MCUB, CASP6, PLA2G12A, EGF, ENSG00000288913, ELOVL6,
AC098798.1, LOC105377366, LINC02945, AP1AR, ENSG00000260526, TIFA, NEUROG2, NEUROG2-AS1, AC106864.1, ANK2, ARSJ, NDST4, AC106892.1, NDST3, SNHG8, SNORA24, ENSG00000291201, METTL14, METTL14-DT, SEC24D, USP53, ENSG00000178636, ARLN, PDE5A, MAD2L1,
ENSG00000250938, PRDM5, NDNF, ANXA5, EXOSC9, CCNA2, BBS7, BBS7-DT, AFG2A, NUDT6, LOC124900774, ENSG00000251526, ANKRD50, FAT4, INTU, SLC25A31, HSPA4L, MFSD8, ABHD18, LARP1B, PGRMC2, LOC101927259, AC078850.2, JADE1, SCLT1,
C4orf33, LOC107986237, PCDH18, SLC7A11, ELF2, ENSG00000288785, NDUFC1, NAA15, ENSG00000145391, AC112236.2, MGST2, MAML3, SCOC, ENSG00000196951, CLGN, TBC1D9, ENSG00000273472, RNF150, NOAZFP, INPP4B, USP38, USP38-DT, AC097658.3, SMARCA5, ENSG00000245112,
GUSBP5, HHIP, ANAPC10, ABCE1, ENSG00000285713, OTUD4, C4orf51, ZNF827, LSM6, SLC10A7, ENSG00000288998, AC092435.1, EDNRA, PRMT9, ARHGAP10, NR3C2, ENSG00000287292, RNU6-1230P, LRBA, RPS3A, SH3D19, FHIP1A-DT, RN7SL446P, AC080078.1, TMEM154,
ARFIP1, TIGD4, FHDC1, ENSG00000287642, TRIM2, ENSG00000288637, MND1, TMEM131L, TLR2, DCHS2, PLRG1, MAP9, PDGFC, ENSG00000250622, GRIA2, GASK1B-AS1, RXFP1, PPID, FNIP2, RAPGEF2, ENSG00000250488, NAF1, NPY1R, NPY5R, SMIM31,
MSMO1, LINC01179, SPOCK3, PALLD, ENSG00000249623, CBR4, ENSG00000251445, SH3RF1, ENSG00000289249, NEK1, CLCN3, HPF1, ENSG00000198948, GALNT7, GALNT7-DT, SAP30, LINC02268, FBXO8, CEP44, HPGD, ENSG00000251584, GPM6A, SPCS3, SPCS3-AS1, ENSG00000289149,
VEGFC, LOC105377557, NEIL3, AGA, ENSG00000177822, AC108142.1, DCTD, WWC2, WWC2-AS2, ING2-DT, ING2, TRAPPC11, RWDD4, LOC124900824, STOX2, AC074194.1, ENSG00000283355, LINC02363, AC099343.2, IRF2, IRF2-DT, CASP3, PRIMPOL, CENPU, ACSL1,
ENSG00000286256, ENSG00000289197, HELT, LINC02436, SLC25A4, CFAP97, CCDC110, ENSG00000249679, SORBS2, TLR3, FAM149A, CYP4V2, FLJ38576, RNU6-1055P, F11-AS1, MTNR1A, ENSG00000272297, ENSG00000250658, LOC101930028, AC122138.1, PLEKHG4B, ENSG00000248925, PDCD6, PDCD6-AHRR, EXOC3,
ENSG00000221990, TPPP, ENSG00000289088, BRD9P2, ENSG00000285522, ZDHHC11B, LOC124906471, AC122719.3, ENSG00000248949, AC122719.2, ENSG00000287486, TERT, CLPTM1L, ENSG00000286388, ENSG00000188002, SDHAP3, ENSG00000288549, MIR4277, MRPL36, NDUFS6, AC025183.3, ENSG00000250417, IRX4, ENSG00000249116, LOC124901165,
IRX2, ENSG00000186493, ENSG00000248118, AC106799.1, LINC01020, AC010451.1, RN7SKP73, ICE1, ICE1-DT, UBE2QL1, NSUN2, SRD5A1, TENT4A, LINC02236, AC027343.3, CFAP90, MTRR, FASTKD3, LINC02226, MIR4458HG, AC091965.1, ENSG00000279075, ENSG00000279011, CCT5, ATPSCKMT,
CMBL, MARCHF6, MARCHF6-DT, ROPN1L, ENSG00000250600, LINC01513, ENSG00000250106, DAP, DAP-DT, CTNND2, LINC01194, LOC105374655, TRIO, OTULINL, OTULIN, OTULIN-DT, ANKH, ENSG00000272057, MARK2P5, FBXL7, AC020980.1, ZNF622, ENSG00000289112, RETREG1, RETREG1-AS1,
AC022113.1, MYO10, RNA5SP180, BASP1, BASP1-AS1, LOC646012, ENSG00000248693, CDH18, CDH12, ENSG00000250332, AC010387.1, RNU6-374P, ENSG00000230571, ENSG00000248426, ENSG00000250703, PURPL, LOC100533667, AC022447.1, RNU6-358P, MIR4279, GOLPH3, RNU6-1079P, MTMR12, ZFR, SUB1,
NPR3, AC034223.1, ENSG00000250672, TARS1, ENSG00000249572, AMACR, ENSG00000289791, RAI14, AC025754.1, TTC23L, TTC23L-AS1, RAD1, BRIX1, DNAJC21, PRLR, SPEF2, SKP2, LMBRD2, NADK2-AS1, NADK2, SLC1A3, NIPBL-DT, NIPBL, CPLANE1, CPLANE1-AS1,
NUP155, WDR70, GDNF, AC034226.1, EGFLAM-AS1, LIFR, LIFR-AS1, MIR3650, RICTOR, ENSG00000289196, FYB1, DAB2, ENSG00000289699, ENSG00000250048, AC093277.1, PTGER4, ENSG00000289540, TTC33, RPL37, OXCT1, RIMOC1, FBXO4, RPSAP38, ENSG00000249266, GHR,
ENSG00000177738, ZBTB35, NIM1K, HMGCS1, ENSG00000188850, CCL28, PAIP1, NNT, ENSG00000248092, FGF10, FGF10-AS1, MRPS30-DT, MRPS30, ENSG00000287540, EMB, PARP8, ENSG00000289056, ITGA2, ITGA2-AS1, MOCS2, MOCS2-DT, FST, ARL15, ENSG00000288957, ENSG00000249069,
HSPB3, ENSG00000287367, ESM1, AC034238.2, GPX8, CDC20B, MCIDAS, CCNO, CCNO-DT, MTREX, DHX29, PLPP1, IL6ST, IL6ST-DT, LOC124901197, ANKRD55, ENSG00000251435, MAP3K1, SETD9, AC008937.1, MIER3, GPBP1, ENSG00000289152, LNCBRM, PLK2,
RAB3C, PDE4D, PDE4D-AS1, NDUFB4P2, DEPDC1B, ENSG00000287434, ELOVL7, ERCC8, NDUFAF2, LINC02057, ZSWIM6, ENSG00000288936, LOC105378998, KIF2A, ENSG00000288643, IPO11, RNF180, SREK1IP1, CWC27, ADAMTS6, PPWD1, CENPK, TRIM23, TRAPPC13, SHLD3,
NLN, SGTB, ERBIN, ENSG00000269961, SREK1, AC025442.1, MAST4, ENSG00000229666, LOC101928819, PIK3R1, AC093248.1, SLC30A5, CENPH, ENSG00000280187, MAP1B, ENSG00000285804, MRPS27, AC063979.2, TNPO1, ENSG00000249085, FCHO2, ENSG00000272081, TMEM171, LOC101060067, LOC340090,
FOXD1, ENSG00000251604, BTF3, ENSG00000272525, ANKRA2, UTP15, ARHGEF28, HEXB, ENC1, NSA2, GFM2, AC116337.4, GCNT4, ANKRD31, HMGCR, AC008897.2, CERT1, POLK, POC5, SV2C, ENSG00000248127, IQGAP2, F2RL1, ENSG00000289924, AGGF1,
ENSG00000285000, ZBED3, ZBED3-AS1, PDE8B, WDR41, TBCA, AP3B1, SCAMP1, SCAMP1-AS1, LHFPL2, ARSB, JMY, HOMER1, LOC124901013, TENT2, CMYA5, MTX3, THBS4-AS1, SERINC5, ENSG00000288741, ANKRD34B, MSH3, DHFR, CKMT2, ZCCHC9,
CKMT2-AS1, SSBP2, AC026726.1, ATG10, EDIL3, EDIL3-DT, COX7C, RASA1, CCNH, ENSG00000285190, ENSG00000289462, TMEM161B, TMEM161B-DT, MIR9-2, ENSG00000245526, MEF2C, MEF2C-AS1, POLR3G, MBLAC2, LYSMD3, LUCAT1, ARRDC3-AS1, ARRDC3, PCBP2P3, ENSG00000276426,
ENSG00000249776, NR2F1-AS1, NR2F1, ENSG00000278905, MIR2277, ENSG00000287180, SLF1, KIAA0825, AC025766.1, MCTP1, ARSK, SKIC3, RFESD, RHOBTB3, AC008840.1, ENSG00000250362, ELL2, AC104123.1, CAST, ERAP1, ERAP2, AC009126.1, RIOK2, AC008883.3, RGMB,
RGMB-AS1, CHD1, LOC100289230, MACIR, EFNA5, FBXL17, ENSG00000286503, PJA2, SLC25A46, ENSG00000248966, TSLP, STARD4, STARD4-AS1, EPB41L4A-AS3, EPB41L4A, EPB41L4A-DT, APC, SRP19, MCC, KCNN2, TRIM36, CDO1, ATG12, AP3S1, LVRN,
COMMD10, ENSG00000271918, SEMA6A, SEMA6A-AS2, DTWD2, DMXL1, ENSG00000249494, PRR16, ZNF474, ENSG00000247311, SNX2, SNX24, PPIC, ENSG00000249996, PRDM6, PRDM6-AS1, CSNK1G3, ENSG00000288766, ENSG00000249112, AC113398.2, ZNF608, LINC02240, GRAMD2B, ALDH7A1, PHAX,
MARCHF3, AC011416.3, MEGF10, MEGF10-DT, PRRC1, SLC12A2, SLC27A6, ISOC1, MINAR2, CHSY3, HINT1, CDC42SE2, FNIP1, ENSG00000273217, ENSG00000279584, ACSL6, ENSG00000231585, ENSG00000281938, MIR6830, SLC22A4, SLC22A5, MIR3936HG, LINC02863, IRF1, IL5,
RAD50, IL13, KIF3A, SEPTIN8, SOWAHA, SHROOM1, AFF4, AFF4-DT, ZCCHC10, ENSG00000287054, HSPA4, ENSG00000279691, AC113410.4, AC010307.3, ENSG00000280104, FSTL4, C5orf15, SKP1, PPP2CA, MIR3661, ENSG00000270177, ENSG00000272772, CDKL3, UBE2B, ENSG00000273345,
XTBD1, JADE2, SAR1B, SEC24A, CAMLG, DDX46, C5orf24, TXNDC15, PCBD2, ENSG00000279799, CATSPER3, PITX1, AC008406.3, NEUROG1, CXCL14, SLC25A48, AC034206.1, VTRNA2-1, Vault-3, SMAD5, ENSG00000275646, ENSG00000274934, ENSG00000277524, TRPC7, SPOCK1,
KLHL3, FAM13B, ENSG00000246323, NME5, BRD8, KIF20A, ETF1, ENSG00000289155, SNORD63, CTNNA1, CTNNA1-AS1, SIL1, ENSG00000280987, SNHG4, SNORA74D, MATR3, MZB1, SPATA24, STING1, CXXC5, PSD2-AS1, AC008667.3, AC008667.4, ENSG00000250692, PURA,
LOC124900193, ENSG00000254363, CYSTM1, PFDN1, HBEGF, ANKHD1-DT, EIF4EBP3, SRA1, APBB3, SLC35A4, MIR6831, CD14, WDR55, ENSG00000250515, PCDHA3, AC005609.5, PCDHA5, PCDHA8, PCDHA11, AC005609.4, PCDHAC1, PCDHAC2, AC010223.1, ENSG00000288892, PCDHB1,
PCDHB2, PCDHB4, PCDHB5, PCDHB6, PCDHB16, ENSG00000279068, PCDHB11, PCDHB12, PCDHB18P, TAF7, ENSG00000288095, PCDHGB2, PCDHGA6, PCDHGA7, PCDHGB4, PCDHGA12, PCDHGC3, DIAPH1, RELL2, HDAC3, FCHSD1, ARAP3, ENSG00000289478, PCDH1, DELE1,
AC005740.4, GNPDA1, SPRY4, LINC01844, FGF1, AC005592.1, ARHGAP26, NR3C1, YIPF5, KCTD16, ENSG00000285605, LARS1, TCERG1, RN7SL791P, PPP2R2B, DPYSL3, JAKMIP2-AS1, MARCOL, FBXO38, ENSG00000247199, ADRB2, ABLIM3, GRPEL2, ENSG00000285736, PCYOX1L,
ENSG00000253618, IL17B, MIR145, CSNK1A1, ARHGEF37, PPARGC1B, MIR378A, HMGXB3, TIGD6, TCOF1, RPS14, ENSG00000254333, NDST1, MYOZ3, ENSG00000250309, RBM22, DCTN4, SMIM3, IRGM, ZNF300P1, GPX3, ANXA6, AC008641.1, SLC36A1, RN7SKP232,
CLMAT3, ATOX1, G3BP1, LOC100652758, NMUR2, LINC01470, GALNT10, SAP30L, SAP30L-AS1, HAND1, CIR1P1, LARP1, FAXDC2, CNOT8, GEMIN5, MRPL22, ENSG00000271477, SGCD, HAVCR2, MED7, CYFIP2, ENSG00000253653, AC008676.1, NIPAL4, ENSG00000285868,
ADAM19, THG1L, LSM11, CLINT1, LOC345471, AC025437.4, AC025437.5, AC025437.1, AC091979.2, EBF1, LINC02202, ENSG00000279204, AC134043.2, UBLCP1, ENSG00000288764, ADRA1B, LINC01847, PWWP2A, CCNJL, ENSG00000270612, C1QTNF2, ZBED8, SLU7, PTTG1, LINC02159,
ENSG00000118990, CCNG1, HMMR, NUDCD2, MAT2B, AC010291.1, AC008662.2, LOC102546299, AC008415.1, LINC01947, TENM2, ENSG00000253660, ENSG00000253978, WWC1, PANK3, SPDL1, INSYN2B, MIR378E, KCNIP1, KCNIP1-AS1, GABRP, RN7SL339P, FGF18, FBXW11, ENSG00000288799,
STK10, UBTD2, SH3PXD2B, NEURL1B, ENSG00000289170, ENSG00000288737, ERGIC1, RPL26L1, RPL26L1-AS1, ATP6V0E1, BNIP1, ENSG00000253172, STC2, BOD1, LOC107986482, LINC01485, CPEB4, NSG2, MSX2, ENSG00000251670, MIR4634, SFXN1, HRH2, CPLX2, KIAA1191,
NOP16, HIGD2A, FAF2, RNF44, CDHR2, SNCB, EIF4E1B, MIR4281, TSPAN17, UNC5A, UIMC1, ZNF346, FGFR4, NSD1, RAB24, PRELID1, MXD3, LMAN2, RGS14, GRK6, DBN1, PDLIM7, FAM193B, ENSG00000272459, TMED9,
B4GALT7, N4BP3, RMND5B, HNRNPAB, ENSG00000289390, PHYKPL, COL23A1, CLK4, AACSP1, ENSG00000253869, ZNF454, ZNF354C, AC109479.3, RUFY1, HNRNPH1, ENSG00000250999, MAML1, MGAT4B, SQSTM1, MRNIP, MRNIP-DT, RNF130, RASGEF1C, MAPK9, LOC102725231,
CNOT6, SCGB3A1, FLT4, MGAT1, ENSG00000280161, LINC00847, HEIH, ZFP62, ENSG00000249287, TRIM7, AC008443.4, ENSG00000233937, TRIM52, ENSG00000248275, DUSP22, ENSG00000287265, EXOC2, ENSG00000271727, AL357054.4, AL357054.3, ENSG00000287293, AL356130.1, AL033381.3, FOXQ1, FOXF2-DT,
FOXC1, GMDS, GMDS-DT, AL031768.2, LINC01600, LINC02521, MYLK4, SERPINB1, MIR4645, ENSG00000232999, SERPINB6, NQO2, NQO2-AS1, ENSG00000271361, ENSG00000288612, RIPK1, ENSG00000272277, BPHL, TUBB2B, ENSG00000288840, PSMG4, AL445309.1, SLC22A23, ENSG00000270504, PXDC1,
RPS25P7, AL138831.2, ENSG00000288904, PRP4K, AL138831.1, AL136309.4, ECI2, ECI2-DT, ENSG00000260239, CDYL, CDYL-AS1, LYRM4-AS1, FARS2, LYRM4, AL136307.1, ENSG00000215057, NRN1, ENSG00000218868, AL031123.5, AL136361.1, AL158817.1, RREB1, SNRNP48, BMP6, TXNDC5,
ENSG00000217746, BLOC1S5, BLOC1S5-TXNDC5, EEF1E1, LOC105374910, ENSG00000265818, SLC35B3, ENSG00000285219, ENSG00000181355, TFAP2A, AL138885.2, AL138885.3, GCNT2, C6orf52, PAK1IP1, TMEM14C, TMEM14B, TMEM14B-DT, ENSG00000272162, SYCP2L, AL139807.1, EDN1, ENSG00000145979, ENSG00000289257, GFOD1,
ENSG00000237786, RN7SKP204, NOL7, ENSG00000261071, ENSG00000286316, RANBP9, MCUR1, RNF182, AL022396.1, CD83, ENSG00000285639, AL353152.2, AL353152.1, ENSG00000286277, ENSG00000234261, RPL6P17, JARID2-AS1, DTNBP1, ENSG00000217585, MYLIP, GMPR, ENSG00000289863, STMND1, CAP2, FAM8A1,
ENSG00000286885, NUP153, ENSG00000272269, KIF13A, NHLRC1, KDM1B, RNU6-263P, RNF144B, LNC-LBCS, E2F3, ENSG00000289981, CDKAL1, LINC00581, AL512380.1, SOX4, AL512380.2, LOC105374971, ENSG00000289368, NRSN1, DCDC2, MRS2, ALDH5A1, KIAA0319, TDP2, ACOT13,
GMNN, RIPOR2, AL133268.3, CMAHP, ENSG00000262400, CARMIL1, LINC02980, H3C1, H4C1, H4C2, H3C2, H2AC4, HFE, H2AC6, H2BC4, H1-4, ENSG00000291338, H2BC5, ENSG00000289117, H2BC6, ENSG00000283064, ENSG00000216331, H2AC7, H2BC7, ENSG00000282988,
H2BC8, H2AC8, H3C6, H2AC9P, H4C6, H3C7, H4C8, ENSG00000289447, LOC101928743, BTN3A2, BTN2A2, BTN3A1, BTN2A3P, BTN3A3, ENSG00000290055, HCG11, ABT1, LINC00240, ENSG00000287966, VN1R13P, H2BC12, MIR3143, H2AC12, POM121L2, ZNF204P,
H2BC13, H2AC13, ENSG00000217862, H3C10, H4C11, H2BC15, H2AC15, H2BC16P, H2AC16, H3C11, H3C12, H2BC17, H2AC17, RNU7-26P, ENSG00000217539, AL358933.1, ZSCAN16-AS1, ENSG00000176933, PGBD1, ZSCAN31, ENSG00000289467, ENSG00000290051, LINC00533, ENSG00000224157, HLA-V,
IER3, HLA-DRB6, ITPR3, UQCC2, LEMD2, GRM4, ENSG00000288879, SMIM29, SMIM29-AS1, NUDT3, RPS10, RPS10-NUDT3, PACSIN1, SPDEF, ILRUN, ILRUN-AS1, SNRPC, BLTP3A, TAF11, ANKS1A, TCP11, SCUBE3, ZNF76, DEF6, PPARD,
FANCE, MIR7111, TEAD3, FKBP5, ARMC12, ENSG00000232909, ENSG00000288747, CLPSL2, CLPS, LHFPL5, SRPK1, SLC26A8, MAPK14, MAPK13, ETV7, ENSG00000224666, KCTD20, PXT1, STK38, CDKN1A, DINOL, CPNE5, MTCH1, PIM1, CMTR1,
MIR4462, MDGA1, ZFAND3, BTBD9, GLO1, ENSG00000231150, KCNK5, KIF6, DAAM2, MOCS1, TUBBP9, RPL23P6, NFYA, OARD1, LINC01276, FOXP4, FOXP4-AS1, MDFI, TFEB, ENSG00000124593, FRS3, PRICKLE4, TOMM6, USP49, BYSL,
MED20, ENSG00000288721, CCND3, TAF8, C6orf132, CIMIP3, GUCA1ANB-GUCA1A, TRERF1, ATP6V0CP3, TBCC, PEX39, CNPY3, ENSG00000287825, GNMT, PEX6, RRP36, MRPL2, KLC4, PTK7, CUL9, DNPH1, TTBK1, CRIP3, ZNF318, ENSG00000287055,
ABCC10, DLK2, TJAP1, POLR1C, LRRC73, YIPF3, XPO5, POLH, MAD2L1BP, GTPBP2, MRPS18A, LINC01512, ENSG00000231881, TMEM63B, MRPL14, SLC29A1, HSP90AB1, SLC35B2, NFKBIE, DRC5, AARS2, CDC5L, ENSG00000237530, NUDT19P4, SUPT3H,
RUNX2, ENSG00000271857, CLIC5, ENPP4, AL035701.1, ENPP5, ENSG00000229349, RCAN2, RCAN2-DT, CYP39A1, SLC25A27, ADGRF1, TNFRSF21, CD2AP, ENSG00000270761, ENSG00000164393, GLYATL3, C6orf141, EFHC1, PAQR8, TRAM2, TRAM2-AS1, LOC730101, TMEM14A, GSTA5,
FBXO9, LOC128031835, GCM1, GCLC, LINC01564, KLHL31, LRRC1-DT, LRRC1, HMGCLL1, DST, ENSG00000231441, KIAA1586, ZNF451, BAG2, ENSG00000226803, PRIM2, PTP4A1, AL135905.1, LOC128125822, PHF3, SCAT8, ADGRB3, ENSG00000230910, LOC127898563, LMBRD1,
COL19A1, FAM135A, FAM135A-AS1, SDHAF4, SMAP1, B3GAT2, OGFRL1, LINC00472, RIMS1, KCNQ5, ENSG00000285844, KHDC3L, ENSG00000290002, MTO1, ENSG00000229862, SLC17A5, CD109, CD109-AS1, COL12A1, CDC50A, TMEM30A-DT, RPL26P20, SENP6, MYO6, MEI4,
HMGN3, HMGN3-AS1, LCA5, AL391840.3, SH3BGRL2, ENSG00000235357, ELOVL4, LOC124901351, BCKDHB, TENT5A, IBTK, UBE3D, PGM3, RWDD2A, RIPPLY2, AL139232.1, CYB5R4, CEP162, SNX14, PKMP3, SNHG5, HTR1E, ENSG00000213204, CFAP206, SLC35A1,
RNU6-444P, AKIRIN2, SPACA1, AL136096.1, RNGTT, ENSG00000280277, ENSG00000289931, SRSF12, RRAGD, ANKRD6, LYRM2, MDN1, CASP8AP2, BACH2, ENSG00000260271, MAP3K7, MANEA, MANEA-DT, UFL1, ENSG00000233797, NDUFAF4, KLHL32, MMS22L, MIR2113HG, POU3F2,
FBXL4, FAXC, PNISR, ENSG00000228506, USP45, TSTD3P, ASCC3, ENSG00000260000, GRIK2, ENSG00000218173, HACE1, ENSG00000271099, POPDC3, PRDM1, ATG5, CRYBG1, AL356859.1, RNU6-527P, RTN4IP1, QRSL1, MIR587, CD24, MTRES1, BEND3, PDSS2,
SOBP, SEC63, ENSG00000272476, OSTM1, OSTM1-AS1, AFG1L, ENSG00000287044, FOXO3, Z95118.2, ARMC2, ENSG00000230290, SESN1, RNU6-653P, CEP57L1, CD164, AL359711.2, SMPD2, PPIL6, MICAL1, ZBTB24, ZBTB24-DT, FIG4, AK9, GPR6, WASF1,
CDC40, METTL24, CDK19, AMD1, SLC16A10, REV3L, TRAF3IP2-AS1, FYN, FYN-DT, TUBE1, FAM229B, ENSG00000237234, LAMA4, LINC02518, MARCKS, ENSG00000289198, LINC02880, HDAC2, ENSG00000228624, NT5DC1, LOC124901385, DSE, TSPYL4, TSPYL1, CALHM4,
RWDD1, ENSG00000289304, RSPH4A, ZUP1, KPNA5, RFX6, DCBLD1, GOPC, NUS1, ENSG00000289372, CEP85L, ASF1A, MCM9, AL137009.1, FAM184A, MAN1A1, AL078600.1, TBC1D32, RNU6-1286P, HSF2, SERINC1, PKIB, ENSG00000279114, SMPDL3A, RNF217-AS1,
TPD52L1, HEY2, HEY2-AS1, HINT3, TRMT11, CENPW, RNF146, KIAA0408, L3MBTL3, EPB41L2, AKAP7, MED23, ENPP3, ENPP1, STX7, VNN3P, RBM11P1, SLC18B1, RPS12, TBPL1, LOC128092253, ENSG00000290029, HBS1L, LOC124901405, AHI1,
AHI1-DT, MTFR2, BCLAF1, LOC124901408, MAP7, MAP3K5, PEX7, SLC35D3, AL135902.2, IL20RA, TNFAIP3, ENSG00000237499, PERP, ARFGEF3, HEBP2, ENSG00000215878, NHSL1, LOC124900217, REPS1, ABRACL, HECA, TXLNB, LINC02941, VTA1, NMBR,
ADGRG6, HIVEP2, ENSG00000232618, ENSG00000229017, PEX3, ADAT2, RNA5SP221, FUCA2, PHACTR2, LOC100131041, PLAGL1, SF3B5, STX11, UTRN, EPM2A, AL023806.1, FBXO30, EPM2A-DT, SHPRH, ENSG00000216811, ADGB, ADGB-DT, AL138916.1, ENSG00000289851, AL138916.2,
STXBP5-AS1, AL445123.1, AL513164.1, SASH1, UST, ENSG00000236591, LOC124901426, PPIL4, GINM1, KATNA1, NUP43, PCMT1, LRP11, RAET1E-AS1, RAET1E, RAET1G, ULBP2, ULBP1, RAET1K, PPP1R14C, IYD, AL450344.3, PLEKHG1, MTHFD1L, AKAP12,
DCPH1, RMND1, CCDC170, ESR1, SYNE1-AS1, LINC02840, FBXO5, AL080276.2, MTRF1L, AL590867.1, CNKSR3, AL357075.3, SCAF8, LOC115308161, TMEM242, ENSG00000271040, ZDHHC14, AL117344.2, SNX9, SYNJ2, SRP72P2, TMEM181, DYNLT1, LINC02901, RSPH3,
TAGAP-AS1, TAGAP, ENSG00000288845, AL078604.2, SOD2, WTAP, ACAT2, SOD2-OT1, MRPL18, TCP1, IGF2R, LPAL2, AL109933.5, LOC112267969, LOC102724087, MAP3K4, MAP3K4-AS1, AGPAT4, PACRG, PRKN, PACRG-AS1, QKI, ENSG00000270419, ENSG00000112541, LINC00602
